GO term: integrator complex
Species: Sus scrofa
Database: Gene Ontology annotations
Description: A protein complex that stably associates with the C-terminus of RNA polymerase II and mediates 3'-end processing of small nuclear RNAs generated by RNA polymerase II.
Identifier: GO:0032039
Parent terms: is a nuclear protein-containing complex
Aspect: cellular component
Evidence codes: IBA biological aspect of ancestor; IEA electronic annotation

Genes annotated directly (3):
- BAZ2B (bromodomain adjacent to zinc finger domain 2B): part of, IBA
- INTS4 (integrator complex subunit 4): part of, IBA
- INTS6L (integrator complex subunit 6 like): part of, IBA

Genes annotated directly: part of, IBA; IEA (5):
- INTS12 (integrator complex subunit 12)
- INTS13 (integrator complex subunit 13)
- INTS15 (integrator complex subunit 15)
- INTS6 (integrator complex subunit 6)
- INTS8 (integrator complex subunit 8)

Genes annotated directly: part of, IEA (7):
A0A287AR38, INTS11, INTS14, INTS3, NIPBL, PPP2CA, PPP2R1A

Genes annotated directly: part of, IEA; IBA (6):
- INTS5 (integrator complex subunit 5)
- INTS10 (integrator complex subunit 10)
- INTS1 (integrator complex subunit 1)
- INTS9 (integrator complex subunit 9)
- INTS2 (integrator complex subunit 2)
- INTS7 (integrator complex subunit 7)
